Organism: Homo sapiens
Source: Enrichr library HuBMAP ASCTplusB augmented 2022
Set type: marker genes of a cell type
Resource: https://hubmapconsortium.github.io/ccf-asct-reporter/

Genes (102):
- ACTB (actin beta)
- ACTG1 (actin gamma 1)
- AGTRAP (angiotensin II receptor associated protein)
- AKR1A1 (aldo-keto reductase family 1 member A1)
- ALDOA (aldolase, fructose-bisphosphate A)
- AMPD2 (adenosine monophosphate deaminase 2)
- APOE (apolipoprotein E)
- ARAF (A-Raf proto-oncogene, serine/threonine kinase)
- ARAP1 (ArfGAP with RhoGAP domain, ankyrin repeat and PH domain 1)
- ARHGDIA (Rho GDP dissociation inhibitor alpha)
- ARID5A (AT-rich interaction domain 5A)
- ARL8A (ARF like GTPase 8A)
- ATP6V0B (ATPase H+ transporting V0 subunit b)
- ATP6V0C (ATPase H+ transporting V0 subunit c)
- ATP6V0D1 (ATPase H+ transporting V0 subunit d1)
- CAPNS1 (calpain small subunit 1)
- CCND3 (cyclin D3)
- CD163 (CD163 molecule)
- CD68 (CD68 molecule)
- CD81 (CD81 molecule)
- CHST15 (carbohydrate sulfotransferase 15)
- CLIC1 (CLIC family member 1)
- CSK (C-terminal Src kinase)
- CST3 (cystatin C)
- CTSB (cathepsin B)
- CTSD (cathepsin D)
- CTSZ (cathepsin Z)
- CYTH1 (cytohesin 1)
- DOK3 (docking protein 3)
- DYNLT1 (dynein light chain Tctex-type 1)
- FAM53B (family with sequence similarity 53 member B)
- FTL (ferritin light chain)
- GADD45B (growth arrest and DNA damage inducible beta)
- GDI1 (GDP dissociation inhibitor 1)
- GMIP (GEM interacting protein)
- GNB2 (G protein subunit beta 2)
- GPR137B (G protein-coupled receptor 137B)
- GPX1 (glutathione peroxidase 1)
- GRINA (glutamate ionotropic receptor NMDA type subunit associated protein 1)
- GSTO1 (glutathione S-transferase omega 1)
- GUK1 (guanylate kinase 1)
- IFITM3 (interferon induced transmembrane protein 3)
- IFNGR2 (interferon gamma receptor 2)
- IRF9 (interferon regulatory factor 9)
- JUNB (JunB proto-oncogene, AP-1 transcription factor subunit)
- KLF13 (KLF transcription factor 13)
- LGALS3BP (galectin 3 binding protein)
- LIPA (lipase A, lysosomal acid type)
- MAN2B1 (mannosidase alpha class 2B member 1)
- MAP2K3 (mitogen-activated protein kinase kinase 3)
- MAP3K11 (mitogen-activated protein kinase kinase kinase 11)
- MCOLN1 (mucolipin TRP cation channel 1)
- MOB3A (MOB kinase activator 3A)
- MOB3C (MOB kinase activator 3C)
- MYD88 (MYD88 innate immune signal transduction adaptor)
- NAAA (N-acylethanolamine acid amidase)
- NAPA (NSF attachment protein alpha)
- NECAP2 (NECAP endocytosis associated 2)
- NFKB2 (nuclear factor kappa B subunit 2)
- NINJ1 (ninjurin 1)
- NOTCH1 (notch receptor 1)
- PARP10 (poly(ADP-ribose) polymerase family member 10)
- PARP12 (poly(ADP-ribose) polymerase family member 12)
- PFN1 (profilin 1)
- PGD (phosphogluconate dehydrogenase)
- PHC2 (polyhomeotic homolog 2)
- PLA2G15 (phospholipase A2 group XV)
- PLEKHB2 (pleckstrin homology domain containing B2)
- PLEKHO2 (pleckstrin homology domain containing O2)
- PLXND1 (plexin D1)
- PNKD (PNKD metallo-beta-lactamase domain containing)
- PRKCD (protein kinase C delta)
- PSAP (prosaposin)
- PXN (paxillin)
- RAB5C (RAB5C, member RAS oncogene family)
- RASSF1 (Ras association domain family member 1)
- RELA (RELA proto-oncogene, NF-kB subunit)
- RHBDF2 (rhomboid 5 homolog 2)
- RHOG (ras homolog family member G)
- RNASEK (ribonuclease K)
- RNASET2 (ribonuclease T2)
- RNF19B (ring finger protein 19B)
- S100A11 (S100 calcium binding protein A11)
- SH3BP1 (SH3 domain binding protein 1)
- SHISA5 (shisa family member 5)
- SHKBP1 (SH3KBP1 binding protein 1)
- SIPA1 (signal-induced proliferation-associated 1)
- SLC25A28 (solute carrier family 25 member 28)
- SLC66A2 (solute carrier family 66 member 2)
- SOCS3 (suppressor of cytokine signaling 3)
- SRF (serum response factor)
- TMEM219 (transmembrane protein 219)
- TMEM51 (transmembrane protein 51)
- TOR1B (torsin family 1 member B)
- TPD52L2 (TPD52 like 2)
- TRIB1 (tribbles pseudokinase 1)
- TRIM8 (tripartite motif containing 8)
- TSC22D4 (TSC22 domain family member 4)
- UBA7 (ubiquitin like modifier activating enzyme 7)
- UBE2L6 (ubiquitin conjugating enzyme E2 L6)
- UNC93B1 (unc-93B1 regulator of TLR signaling)
- ZYX (zyxin)

Gene list: Hofbauer cell - Placenta
